Set: compound eye cone cell differentiation (GO:0042675)
Species: Drosophila melanogaster
Database: FlyEnrichr library GO Biological Process GeneRIF Predicted zscore
Set type: genes predicted for the term from their co-expression with genes already linked to it

Genes (90):
- 18w (18 wheeler)
- ab (abrupt)
- AGO1 (Argonaute-1)
- ato (atonal)
- B-H1 (BarH1)
- B-H2 (BarH2)
- Blimp-1 (Blimp-1)
- bowl (brother of odd with entrails limited)
- Cad96Ca (Cadherin 96Ca)
- Cad99C (Cadherin 99C)
- chn (charlatan)
- ci (cubitus interruptus)
- Cirl (Calcium-independent receptor for alpha-latrotoxin)
- cpo (couch potato)
- crb (crumbs)
- dac (dachshund)
- Dad (Daughters against dpp)
- dally (division abnormally delayed)
- dlg1 (discs large 1)
- Dlish (Dachs ligand with SH3s)
- Dll (Distal-less)
- dpp (decapentaplegic)
- drl (derailed)
- ds (dachsous)
- ec (echinus)
- ed (echinoid)
- elB (elbow B)
- emc (extra macrochaetae)
- esn (espinas)
- ewg (erect wing)
- eyg (eyegone)
- Fas3 (Fasciclin 3)
- fj (four-jointed)
- fng (fringe)
- ft (fat)
- fw (furrowed)
- fz2 (frizzled 2)
- gl (glass)
- Gli (Gliotactin)
- grh (grainy head)
- gukh (GUK-holder)
- hbs (hibris)
- heph (hephaestus)
- hh (hedgehog)
- hid (head involution defective)
- hth (homothorax)
- Inx2 (Innexin 2)
- Inx3 (Innexin 3)
- jing (jing)
- kkv (krotzkopf verkehrt)
- knk (knickkopf)
- mirr (mirror)
- N (Notch)
- noc (no ocelli)
- Nrg (Neuroglian)
- Nrx-IV (Neurexin IV)
- numb (numb)
- ogre (optic ganglion reduced)
- pk (prickle)
- PKD (Protein Kinase D)
- PlexB (Plexin B)
- Psi (P-element somatic inhibitor)
- pyd (polychaetoid)
- rols (rolling pebbles)
- rst (roughest)
- salm (spalt major)
- sano (serrano)
- sas (stranded at second)
- sdk (sidekick)
- sdt (stardust)
- Sema2b (Semaphorin 2b)
- shf (shifted)
- shg (shotgun)
- sinu (sinuous)
- so (sine oculis)
- ss (spineless)
- stan (starry night)
- Sxl (Sex lethal)
- TBPH (TAR DNA-binding protein-43 homolog)
- Ten-a (Tenascin accessory)
- ths (thisbe)
- tkv (thickveins)
- Toll-7 (Toll-7)
- toy (twin of eyeless)
- trn (tartan)
- uif (uninflatable)
- vari (varicose)
- wg (wingless)
- wit (wishful thinking)
- wnd (wallenda)
